Organism: Homo sapiens
Source: ChEA3 tissue library, urinary
Content: genes co-expressed with the factor in samples of this tissue

Co-expressed genes (300):
ZFP42, NR6A1, GABRB3, ZSCAN10, DPPA4, CA14, LIN28A, PTPRZ1, PCYT1B, CRIPTO, VRTN, L1TD1, MYOZ3, CNMD, TERF1, C1orf94, RP11-640N20.6, TRIM71, CALN1, CRIPTO3, TMEM132B, AASS, USP44, CYP2A13, NLGN4X,
FGFBP3, POU5F1, GUCA1A, GET1P1, HES3, RND2, SOX2, PYDC1, DNMT3B, LRRN1, UCMA, LRAT, TMEM151B, VASH2, NANOG, SLC7A3, OTX2, OPTC, DDX25, DPPA5, POLR3G, CACNG7, CFAP95, NANOGP8, C13orf42,
GABRA5, PABPC1L2B, RP5-1155K23.4, APELA, RP11-486M3.3, RP11-277E18.2, RIT2, FEZF1, GPC4, CCDC63, IGSF1, GARIN1B, TUNAR, KRTAP13-4, ATCAY, DAZL, NLN, RP11-320A16.1, NKAIN1, KLHL7, HAPLN4, PMEL, MTA3, HLA-DPA3, CUZD1,
GRID2, ATP1A2, ANOS1, FAM131B, HTR1A, OR52A1, RPL39L, ABHD12B, CCDC172, DPPA3, SYT6, RP11-547M24.1, MAP2K6, CENPVL1, RP11-141O19.1, CPNE9, UGP2, LRRK1, RP11-359E7.3, PHC1, SLC2A14, ZNF738, LHFPL1, CHEK2, CRABP1,
RAB3C, C5orf47, C19orf84, NDUFAF7, GPR139, ZIC3, SYNDIG1L, DPH6, PKIB, M1AP, TESMIN, NAP1L3, IGLON5, RP11-350D17.3, SUDS3, PLA2G3, NANOGP1, CDX4, AP1S2, PROKR1, SYN3, RPL7P20, HCN4, ECEL1P2, RAB39B,
PCDH11X, NLGN3, KIF5A, FOXH1, ZNF589, TLCD3B, GRPR, HNRNPA1, TSSC2, CTD-2561J22.3, HHLA1, NUP35, EIF4E, BNIP3P9, WDR12, SYT5, MEGF10, KAT7, CRYBA4, CHGA, CRYGEP, MOB4, GTF2E1, SEPHS1, GYG2,
GRIA4, GPR176, SLC25A21, PTPN5, SPATA31A6, ADD2, CAMKV, CTD-2537I9.19, CNTNAP2, TAFA4, GPM6B, PDYN, TMEM108, ECEL1P1, EIF4E1B, RP11-240B13.2, SLC2A3, GNG4, SLC25A3P1, LRRC37A12P, SALL2, AKAP14, ZSCAN2, MSANTD3-TMEFF1, GH2,
VN1R46P, ZBTB3, TMEM121B, RP11-114H24.2, PNLIPRP1, DRAXIN, LCTL, CST11, STRBP, RBPMS2, TRPC5, GLT1D1, IDO1, ZFR2, PAPOLG, ZNF677, FNDC7, PLAAT5, SNRPD1, ADCY2, CLN8, ZDHHC22, OR7E5P, UBE2V2, GPR19,
ACTN3, ETV3L, HSP90AB1, DGKB, CPSF2, PIF1, LPO, LCK, STK26, SALL4, SEC14L5, VAT1L, COX18, CHRNA9, GMEB1, RNF41, SINHCAF, CPT1C, NANOGP2, PAICSP7, ADCYAP1R1, CYRIB, TTYH1, CTPS2, CCDC38,
INPP5F, TMEM68, CTSV, CALHM1, FCF1, RD3, OR52N2, INTS4, SCGB3A2, TVP23C, CCL16, GRM4, DZANK1, GLT6D1, CYP26A1, C17orf75, INPP5B, GDPD2, PNPLA5, SCG3, BMPR1A, TNFSF11, CCKBR, FOXA3, KCNK6,
RAD1P2, RP11-478C6.5, ZNF649, PTBP2, CFAP97D1, KIAA1958, TRIM59, TSLIG1, SEPTIN3, UNC5D, GINS4, SPATA31C1, SPMIP5, EARS2, CEP76, RP5-961K14.2, SLC25A41, CATSPER4, E2F5, GCNT2, PPM1B, MITD1, CADM2, CYP2S1, MED28,
RP11-44F14.1, ESCO1, PCDHA10, FEZ1, SCO1, PTCD2, PLCXD1, TRIM36, DENND10, ISLR2, GLB1L3, ZNF766, CENPK, ZNF329, ATP6V0A2, EIF3EP2, MAPKAPK5, CIART, CHST6, TMEM78, RNF125, TCEANC, SDHAF4, RP11-294O2.1, DAPK2

Transcription factor: PRDM14 (PR/SET domain 14)
